Organism: Mus musculus
Source: miEAA, miRTarBase mature

microRNAs (4):
- mmu-miR-21a-5p
- mmu-miR-340-5p
- mmu-miR-5104
- mmu-miR-590-5p

microRNA set: Cyfip1
